PPP6R1
Homo sapiens, miEAA, miRTarBase mature

microRNAs (95):
- hsa-miR-106a-3p
- hsa-miR-1229-3p
- hsa-miR-1236-3p
- hsa-miR-1247-3p
- hsa-miR-1296-5p
- hsa-miR-130a-3p
- hsa-miR-130b-3p
- hsa-miR-148a-3p
- hsa-miR-148b-3p
- hsa-miR-152-3p
- hsa-miR-184
- hsa-miR-19a-3p
- hsa-miR-19b-3p
- hsa-miR-214-5p
- hsa-miR-2276-5p
- hsa-miR-2861
- hsa-miR-301a-3p
- hsa-miR-301b-3p
- hsa-miR-3121-3p
- hsa-miR-3147
- hsa-miR-3165
- hsa-miR-3183
- hsa-miR-3615
- hsa-miR-3666
- hsa-miR-3667-3p
- hsa-miR-3928-5p
- hsa-miR-3940-5p
- hsa-miR-4264
- hsa-miR-4279
- hsa-miR-4287
- hsa-miR-4295
- hsa-miR-4297
- hsa-miR-4421
- hsa-miR-4469
- hsa-miR-4507
- hsa-miR-450b-5p
- hsa-miR-4517
- hsa-miR-4535
- hsa-miR-454-3p
- hsa-miR-4639-3p
- hsa-miR-4651
- hsa-miR-4683
- hsa-miR-4685-3p
- hsa-miR-4699-5p
- hsa-miR-4723-3p
- hsa-miR-4797-3p
- hsa-miR-4800-5p
- hsa-miR-492
- hsa-miR-5092
- hsa-miR-5581-5p
- hsa-miR-5587-3p
- hsa-miR-5699-3p
- hsa-miR-608
- hsa-miR-6083
- hsa-miR-610
- hsa-miR-642a-5p
- hsa-miR-6515-3p
- hsa-miR-659-5p
- hsa-miR-6724-5p
- hsa-miR-6735-3p
- hsa-miR-6746-5p
- hsa-miR-6749-3p
- hsa-miR-6751-5p
- hsa-miR-6752-5p
- hsa-miR-6756-5p
- hsa-miR-6766-5p
- hsa-miR-6768-3p
- hsa-miR-6769a-5p
- hsa-miR-6769b-3p
- hsa-miR-6769b-5p
- hsa-miR-6773-5p
- hsa-miR-6793-5p
- hsa-miR-6794-3p
- hsa-miR-6803-5p
- hsa-miR-6806-3p
- hsa-miR-6812-3p
- hsa-miR-6817-3p
- hsa-miR-6835-5p
- hsa-miR-6842-5p
- hsa-miR-6845-3p
- hsa-miR-6861-3p
- hsa-miR-6867-3p
- hsa-miR-6873-3p
- hsa-miR-6880-5p
- hsa-miR-6892-3p
- hsa-miR-7106-5p
- hsa-miR-7110-3p
- hsa-miR-7110-5p
- hsa-miR-7113-3p
- hsa-miR-7154-3p
- hsa-miR-8071
- hsa-miR-92a-1-5p
- hsa-miR-942-5p
- hsa-miR-99a-3p
- hsa-miR-99b-3p
